GO term: malate transmembrane transport
Species: Homo sapiens
Database: Gene Ontology annotations
Description: A process in which a malate ion is transported across a membrane.
Identifier: GO:0071423
Synonyms: malate membrane transport; transmembrane malate transport
Parent terms: is a malate transport; is a carboxylic acid transmembrane transport
Aspect: biological process
Evidence codes: IBA biological aspect of ancestor; IEA electronic annotation

Genes annotated directly (3):
- SLC25A10 (solute carrier family 25 member 10): involved in, IBA
- SLC25A11 (solute carrier family 25 member 11): involved in, IEA
- UCP2 (uncoupling protein 2): involved in, IEA
